# MSX1 (msh homeobox 1)

Organism: Homo sapiens
Source: GTRD 20.06
Method: at least one ChIP-seq meta-cluster of the factor in the promoter, -1000 to +100 bp from the transcription start site

Bound genes (223):
AC010976.1, AC015802.4, AC026726.1, AC078929.1, AC114956.3, AC124067.4, AC245052.1, AFF4-DT, AGPS, AL034349.1, AL109811.4, AL121759.2, AL139035.1, AL139099.1, AL353708.1, ANKFY1, ANKS4B, ANXA2R-AS1, ARID5B, ATF7, ATF7-NPFF, ATP5PB, BCAS3, BCL2L14, BCLAF1,
BTG3-AS1, C1orf226, C6orf89, CCDC124, CCDC192, CDC5L, CDK12, CEP120, CEP350, CETN3, CFAP70, CLDN12, CLPB, COG5, COQ2, COQ5, COX11, CREBZF, CYB5D1, DBR1, DCAF6, DCTN2, DENR, DLD, DNAJB4,
DNMBP, DRC3, DRC9, DST, DUS4L, DUT, EFCAB14, EGF, ENC1, ENSG00000179362, ENSG00000213594, ENSG00000224157, ENSG00000224322, ENSG00000229155, ENSG00000233516, ENSG00000245750, ENSG00000253390, ENSG00000255188, ENSG00000272869, ENSG00000273299, ENSG00000275294, ENSG00000277320, ENSG00000279591, ENTPD4, ERAP1,
ERCC6L2, ERCC6L2-AS1, ERGIC2, ERH, FAM135A, FAM47E, FBXL5, FKBP7, FUBP1, GCA, GEMIN2, GIPC2, GIRGL, GLRX, H3C9P, HMG20A, HMGCR, HMGXB3, HNMT, HOMER2, HOXA-AS3, HSPD1, HUWE1, IFIH1, IFT80,
IL20RA, IMP3, INO80, ITGB5, ITGB6, KATNB1, KIAA1217, KLF5, LEKR1, LINC02363, LOC101928924, LTBP1, MACC1, MANCR, MAP3K7, MAPK14, MBP, MDH2, MEF2C, MEGF11, METTL16, MPC2, MPPE1, MPZL3, MRPL57,
MRPS14, NAA38, NCOA4, NLN, NXPE1, NXPE2, OGDH, OSGEPL1, OSGEPL1-AS1, PDSS2, PEAK1, PFKFB2, PFN2, PNN, POLR1C, POLR3A, PPCDC, PPP2CA, PRR5L, PSMD5, PSME2P3, QKI, R3HDM1, RAMAC, RBM15,
RBM26, RBM39, RC3H2, RNF43, RNU1-134P, RNU5E-1, RNU6-952P, RPL17, RPL17-C18orf32, RPL21, RPL35A, RPL4, RPS11, RPS6, RPS9, SCYL3, SEPTIN7, SEPTIN7-DT, SERPINB5, SETD5, SKA3, SKAP2, SLC17A1, SLC30A10, SLC38A6,
SLC39A9, SLC7A11, SMARCAD1, SMARCAD1-DT, SMC4, SMG5, SMNDC1, SNHG16, SNORD1C, SNORD58B, SRI, SRP19, SRSF10, STRIP1, STXBP4, STYXL1, SUN1, TANK, TARDBP, TDP2, THAP2, TLR3, TMEM18, TMEM209, TMEM79,
TMOD3, TOM1L2, TPR, TSPAN12, TTC21B, TUBGCP5, USO1, USP54, VMP1, WDR77, WSB2, XPNPEP1, YAE1, YIPF3, YOD1, YWHAZ, ZBED11, ZFC3H1, ZNF317, ZNF704, ZRANB3, ZWILCH, ZZZ3
